Organism: Mus musculus
Source: Alliance of Genome Resources disease annotations
Evidence codes: IEA electronic annotation

Associated genes (5):
- Cyp2c29 (cytochrome P450, family 2, subfamily c, polypeptide 29): implicated via orthology, IEA based on CYP2C19 (Hsa)
- Cyp2c37 (cytochrome P450, family 2. subfamily c, polypeptide 37): implicated via orthology, IEA based on CYP2C19 (Hsa)
- Cyp2c38 (cytochrome P450, family 2, subfamily c, polypeptide 38): implicated via orthology, IEA based on CYP2C19 (Hsa)
- Cyp2c39 (cytochrome P450, family 2, subfamily c, polypeptide 39): implicated via orthology, IEA based on CYP2C19 (Hsa)
- Cyp2c50 (cytochrome P450, family 2, subfamily c, polypeptide 50): implicated via orthology, IEA based on CYP2C19 (Hsa)

Disease: multiple chemical sensitivity
A syndrome that is an adverse physical reaction to low levels of many common chemicals.
Identifier: DOID:4661
Synonyms: 20th century disease; chemical AIDS; idiopathic environmental illness; idiopathic environmental intolerance; multiple chemical sensitivities; multiple chemical sensitivity syndrome
Parent terms: is a syndrome; is a Environmental Illness
